# Endometrial Clear Cell Adenocarcinoma

Organism: Homo sapiens
Source: Harmonizome dataset DisGeNET Gene-Disease Associations
Set type: disease
Association: gene-disease associations curated from genetic association studies
Measurement: genetic association by data aggregation from genome-wide association and other genetic association studies

Genes (9):
ASS1, NAPSA, TP53, HNF1B, ARID1A, GPC3, BANF1, POLE, MET

Link: https://www.disgenet.org/browser/0/1/0/C0279765
